Organism: Caenorhabditis elegans
Source: Gene Ontology annotations
Aspect: cellular component
Evidence codes: EXP inferred from experiment; IBA biological aspect of ancestor; IDA direct assay; IEA electronic annotation

Genes annotated directly (80):
- arr-1 (Beta-arrestin arr-1): located in, EXP PMID:15878875; IEA
- atg-13 (Autophagy-related protein 13 homolog): located in, EXP PMID:19377305; IEA
- bec-1 (Beclin homolog): located in, EXP PMID:17327275; IEA
- bicd-1 (Protein bicaudal D homolog): located in, EXP PMID:21205795; IEA
- cam-1 (Tyrosine-protein kinase receptor cam-1): located in, EXP PMID:15944127; IEA
- casy-1 (Calsyntenin C-terminal domain-containing protein;Secreted calsyntenin-1): located in, EXP PMID:18381821; EXP PMID:25035490; IEA
- cat-2 (Biopterin-dependent aromatic amino acid hydroxylase family profile domain-containing protein;Tyrosine 3-monooxygenase): is active in, IBA
- ccpp-1 (Cytosolic carboxypeptidase 1): located in, EXP PMID:21982591; IEA
- ced-3 (Cell death protein 3 subunit p17): located in, EXP PMID:26074078; IEA
- ced-9 (Apoptosis regulator ced-9): located in, EXP PMID:26074078; IEA
- che-12 (Crescerin-like protein che-12): located in, EXP PMID:18245347; EXP PMID:26378256; IEA
- daf-11 (Receptor-type guanylate cyclase daf-11;guanylate cyclase): located in, EXP PMID:10790386; IEA
- daf-18 (Phosphatidylinositol 3,4,5-trisphosphate 3-phosphatase and dual-specificity protein phosphatase daf-18): located in, EXP PMID:22069193; IEA
- ddr-1 (Discoidin domain-containing receptor A): located in, EXP PMID:23147028; IEA
- ddr-2 (Discoidin domain-containing receptor tyrosine kinase B): located in, EXP PMID:23147028; IEA
- dmd-3 (Doublesex- and mab-3-related transcription factor dmd-3): located in, EXP PMID:22069471; IEA
- dyf-5 (Serine/threonine-protein kinase dyf-5): located in, EXP PMID:17420466; IEA
- dyf-6 (Intraflagellar transport protein 46 homolog): located in, EXP PMID:16648645; IEA
- egl-21 (Carboxypeptidase E): located in, EXP PMID:12657671; IEA
- egl-8 (1-phosphatidylinositol 4,5-bisphosphate phosphodiesterase;1-phosphatidylinositol 4,5-bisphosphate phosphodiesterase beta egl-8;Phosphoinositide phospholipase C): located in, EXP PMID:10571227; IEA
- elt-1 (GATA-type domain-containing protein;Transcription factor elt-1): located in, EXP PMID:16303852; IEA
- fbxl-1 (F-box/LRR-repeat protein fbxl-1): located in, IDA; IEA
- flp-14 (KHEYLRF-amide 4): located in, EXP PMID:27855782; IEA
- gcy-12 (Receptor-type guanylate cyclase gcy-12): located in, IDA PMID:26434723; IEA
- gcy-28 (Receptor-type guanylate cyclase gcy-28): located in, EXP PMID:18817734; IEA
- glr-1 (Glutamate receptor 1): located in, EXP PMID:22213799; IEA
- hmit-1.2 (Proton myo-inositol cotransporter hmit-1.2): located in, EXP PMID:21679696; IEA
- hmit-1.3 (Proton myo-inositol cotransporter hmit-1.3): located in, EXP PMID:21679696; IEA
- ida-1 (Receptor-type tyrosine-protein phosphatase-like ida-1): located in, EXP PMID:15044551; EXP PMID:15180830; IEA
- jkk-1 (Dual specificity mitogen-activated protein kinase kinase jkk-1): located in, EXP PMID:10393177; IEA
- jnk-1 (Stress-activated protein kinase jnk-1): located in, EXP PMID:10393177; IEA
- kpc-1 (Furin-like protease kpc-1): located in, EXP PMID:23932402; IEA
- kvs-4 (BTB domain-containing protein;putative voltage-gated potassium channel subunit kvs-4): located in, EXP PMID:26762178; IEA
- lect-2 (Leukocyte cell-derived chemotaxin-2 homolog): located in, IDA PMID:27451901; IEA
- let-92 (Serine/threonine-protein phosphatase 2A catalytic subunit): located in, EXP PMID:20392746; IEA
- lin-10 (Protein lin-10): located in, EXP PMID:22213799; IEA
- mak-2 (MAP kinase-activated protein kinase mak-2): located in, EXP PMID:19737525; IEA
- maph-1.1 (Microtubule-associated protein homolog maph-1.1): located in, EXP PMID:27506200; IEA
- mapk-15 (Mitogen-activated protein kinase 15): located in, EXP PMID:28745435; IEA
- max-2 (Serine/threonine-protein kinase max-2;non-specific serine/threonine protein kinase): located in, EXP PMID:17050621; IEA
- mec-15 (F-box/WD repeat-containing protein mec-15): located in, IDA PMID:23527112; IEA
- mig-10 (Abnormal cell migration protein 10): located in, EXP PMID:18499456; IEA
- mig-13 (Abnormal cell migration protein 13): located in, EXP PMID:10412978; IEA
- msi-1 (RNA-binding protein Musashi homolog 1): located in, EXP PMID:11122376; IEA
- nfyb-1 (Nuclear transcription factor Y subunit nfyb-1): located in, IDA PMID:15704008; IEA
- nfyc-1 (Nuclear transcription factor Y subunit nfyc-1): located in, IDA PMID:15704008; IEA
- nsy-1 (Mitogen-activated protein kinase kinase kinase nsy-1;mitogen-activated protein kinase kinase kinase): located in, EXP PMID:15625192; IEA
- pag-3 (Zinc finger protein GFI1 homolog pag-3): located in, EXP PMID:9169852; IEA
- pak-1 (Serine/threonine-protein kinase pak-1): located in, EXP PMID:9535804; IEA
- pat-6 (Paralyzed arrest at two-fold protein 6): located in, EXP PMID:12781130; IEA
- pef-1 (Serine/threonine-protein phosphatase with EF-hands pef-1): located in, EXP PMID:11312268; IEA
- pkd-2 (Polycystin-2): located in, IDA PMID:18037411; IEA
- plr-1 (putative E3 ubiquitin-protein ligase plr-1): located in, EXP PMID:25448694; IEA
- ptrn-1 (Patronin (microtubule-binding protein) homolog): located in, EXP PMID:24569480; IEA
- qui-1 (Protein qui-1): located in, EXP PMID:14988722; IEA
- rab-28 (Ras-related protein Rab-28): located in, EXP PMID:27930654; IEA
- rab-6.1 (Ras-related protein rab-6.1): located in, EXP PMID:26891225; IEA
- rab-6.2 (Ras-related protein rab-6.2): located in, EXP PMID:22213799; EXP PMID:26891225; IEA
- rig-6 (Contactin rig-6): located in, EXP PMID:23123963; EXP PMID:28901288; IEA
- rsks-1 (Ribosomal protein S6 kinase beta): located in, EXP PMID:24431434; IEA
- selt-1.2 (Thioredoxin reductase-like selenoprotein T homolog selt-1.2): located in, EXP PMID:28347729; IEA
- snet-1 (Protein snet-1): located in, EXP PMID:20929849; IEA
- srb-12 (Serpentine receptor class beta-12): located in, EXP PMID:28662030; IEA
- srb-13 (Serpentine receptor class beta-13): located in, EXP PMID:28662030; IEA
- srb-16 (Serpentine receptor class beta-16): located in, EXP PMID:28662030; IEA
- srb-3 (Serpentine receptor class beta-3): located in, EXP PMID:28662030; IEA
- srb-5 (Serpentine receptor class beta-5): located in, EXP PMID:28662030; IEA
- srx-43 (Serpentine receptor class X-43): located in, IDA PMID:27799655; IEA
- strd-1 (STE20-related kinase adapter protein strd-1): located in, EXP PMID:20023164; IEA
- sup-1 (Protein SUP-1): located in, EXP PMID:23051648; IEA
- tac-1 (Transforming acid coiled-coil-containing protein 1): located in, EXP PMID:26339988; IEA
- tax-6 (Serine/threonine-protein phosphatase 2B catalytic subunit): located in, EXP PMID:11879652; EXP PMID:12221132; IEA
- tdc-1 (Tyrosine decarboxylase): located in, EXP PMID:15848803; IEA
- ttll-11 (Tubulin polyglutamylase ttll-11): located in, EXP PMID:29129530; IEA
- ttx-3 (LIM/homeobox protein ttx-3): located in, EXP PMID:11493519; EXP PMID:9292724; IEA
- uev-1 (Ubiquitin-conjugating enzyme E2 ): located in, EXP PMID:21179194; IEA
- unc-43 (Calcium/calmodulin-dependent protein kinase II association-domain domain-containing protein;Calcium/calmodulin-dependent protein kinase type II): located in, EXP PMID:15625192; EXP PMID:16079277; IEA
- unc-64 (Syntaxin-1A homolog): located in, EXP PMID:18596236; IEA
- vps-52 (Vacuolar protein sorting-associated protein 52 homolog): located in, IDA PMID:27191843; IEA
- vps-53 (Vacuolar protein sorting-associated protein 53 homolog): located in, IDA PMID:27191843; IEA

Genes annotated directly: located in, IEA (6):
irk-1, kin-10, kin-3, lgg-1, sphk-1, usp-46

GO term: perikaryon
The portion of the cell soma (neuronal cell body) that excludes the nucleus.
Identifier: GO:0043204
Parent terms: is a cellular anatomical structure; part of neuronal cell body
